Organism: Mus musculus
Source: Alliance of Genome Resources curated wild-type expression
Aspect: anatomical structure
Further genes annotated only to more specific terms: 517

Genes expressed here (214):
- 4921524J17Rik: (TS24, RNA in situ) PMID:20436479; (TS20, RNA in situ) PMID:20436479; 1 more
- 6430548M08Rik: (TS24, RNA in situ) PMID:20436479; (TS22, RNA in situ) PMID:20436479; 1 more
- Acvr1: (TS22, RNA in situ) PMID:20436479; (TS24, RNA in situ) PMID:20436479; 1 more
- Adamts2: (TS22, RNA in situ) PMID:20436479; (TS20, RNA in situ) PMID:20436479; 1 more
- Adcyap1 (adenylate cyclase activating polypeptide 1): (TS22, RNA in situ) PMID:20436479; (TS20, RNA in situ) PMID:20436479; 1 more
- Adgrv1: (TS24, RNA in situ) PMID:20436479; (TS22, RNA in situ) PMID:20436479
- Apaf1: (TS17, knock-in reporter) PMID:9753320
- Arx: (TS24, RNA in situ) PMID:20436479; (TS20, RNA in situ) PMID:20436479; 1 more
- Avp (arginine vasopressin): (TS24, RNA in situ) PMID:20436479; (TS22, RNA in situ) PMID:20436479; 1 more
- Axin1: (TS22, RNA in situ) PMID:20436479; (TS20, RNA in situ) PMID:20436479; 1 more
- Bcor: (TS22, RNA in situ) PMID:20436479; (TS20, RNA in situ) PMID:20436479; 1 more
- Bhlhb9: (TS22, RNA in situ) PMID:20436479; (TS24, RNA in situ) PMID:20436479; 1 more
- Bhlhe23: (TS21, RNA in situ) PMID:11863370
- Bmp4: (TS24, RNA in situ) PMID:20436479; (TS20, RNA in situ) PMID:20436479; 1 more
- Bmp7: (TS20, RNA in situ) PMID:21192082
- Bmper: (TS20, RNA in situ) PMID:20436479; (TS22, RNA in situ) PMID:20436479; 1 more
- Capn7: (TS22, RNA in situ) PMID:20436479; (TS24, RNA in situ) PMID:20436479; 1 more
- Ccnd1: (TS24, RNA in situ) PMID:20436479; (TS22, RNA in situ) PMID:20436479; 1 more
- Ccnd2: (TS24, RNA in situ) PMID:20436479; (TS22, RNA in situ) PMID:20436479; 1 more
- Cemip2: (TS24, RNA in situ) PMID:20436479; (TS20, RNA in situ) PMID:20436479; 1 more
- Chst2: (TS20, RNA in situ) PMID:21192082
- Cntfr: (TS24, RNA in situ) PMID:20436479; (TS20, RNA in situ) PMID:20436479; 1 more
- Col22a1: (TS20, RNA in situ) PMID:20436479; (TS24, RNA in situ) PMID:20436479; 1 more
- Col2a1: (TS21, RNA in situ) PMID:1879363
- Crym: (TS20, RNA in situ) PMID:20436479; (TS22, RNA in situ) PMID:20436479; 1 more
- Ctnnb1: (TS24, RNA in situ) PMID:20436479; (TS22, RNA in situ) PMID:20436479; 1 more
- Dbx1: (TS20, RNA in situ) PMID:20436479; (TS22, RNA in situ) PMID:20436479; 1 more
- Dcx (doublecortin): (TS24, RNA in situ) PMID:20436479; (TS20, RNA in situ) PMID:20436479; 1 more
- Dkk3 (dickkopf WNT signaling pathway inhibitor 3): (TS24, RNA in situ) PMID:20436479; (TS22, RNA in situ) PMID:20436479; 1 more
- Dlk1: (TS22, RNA in situ) PMID:20436479; (TS24, RNA in situ) PMID:20436479; 1 more
- Dlx1: (TS24, RNA in situ) PMID:20436479; (TS20, RNA in situ) PMID:20436479; 1 more
- Dlx2: (TS20, RNA in situ) PMID:8812055; (TS20, RNA in situ) PMID:20436479; 3 more
- Dlx5 (distal-less homeobox 5): (TS20, RNA in situ) PMID:20436479; (TS22, RNA in situ) PMID:20436479; 1 more
- Dlx6os1: (TS22, RNA in situ) PMID:20436479; (TS20, RNA in situ) PMID:20436479; 1 more
- Dmbx1 (diencephalon/mesencephalon homeobox 1): (TS24, RNA in situ) PMID:20436479; (TS20, RNA in situ) PMID:20436479; 1 more
- Dusp4: (TS24, RNA in situ) PMID:20436479; (TS22, RNA in situ) PMID:20436479; 1 more
- Ebf3: (TS20, RNA in situ) PMID:20436479; (TS22, RNA in situ) PMID:20436479; 1 more
- Efnb1: (TS20, RNA in situ) PMID:20436479; (TS22, RNA in situ) PMID:20436479; 1 more
- Emx2: (TS20, RNA in situ) PMID:20436479; (TS22, RNA in situ) PMID:20436479; 1 more
- Epdr1: (TS24, RNA in situ) PMID:20436479; (TS20, RNA in situ) PMID:20436479; 1 more
- Epha3: (TS24, RNA in situ) PMID:20436479; (TS22, RNA in situ) PMID:20436479; 1 more
- Epha5 (Eph receptor A5): (TS22, RNA in situ) PMID:20436479; (TS24, RNA in situ) PMID:20436479; 1 more
- Epha8 (Eph receptor A8): (TS22, RNA in situ) PMID:20436479; (TS24, RNA in situ) PMID:20436479; 1 more
- Ephb2: (TS24, RNA in situ) PMID:20436479; (TS20, RNA in situ) PMID:20436479; 1 more
- Erbb2 (erb-b2 receptor tyrosine kinase 2): (TS20, RNA in situ) PMID:20436479; (TS24, RNA in situ) PMID:20436479; 1 more
- F2r: (TS24, RNA in situ) PMID:20436479; (TS22, RNA in situ) PMID:20436479; 1 more
- Fam107a: (TS24, RNA in situ) PMID:20436479; (TS22, RNA in situ) PMID:20436479; 1 more
- Fem1b (fem 1 homolog b): (TS22, RNA in situ) PMID:20436479; (TS24, RNA in situ) PMID:20436479; 1 more
- Fezf2: (TS22, RNA in situ) PMID:20436479; (TS20, RNA in situ) PMID:20436479; 1 more
- Fgf15: (TS22, RNA in situ) PMID:20436479; (TS24, RNA in situ) PMID:20436479; 1 more
- Fgfr1: (TS24, RNA in situ) PMID:20436479; (TS22, RNA in situ) PMID:20436479; 1 more
- Foxb1: (TS22, RNA in situ) PMID:20436479; (TS20, RNA in situ) PMID:20436479; 1 more
- Foxd1: (TS20, RNA in situ) PMID:20436479; (TS24, RNA in situ) PMID:20436479; 1 more
- Foxg1: (TS20, RNA in situ) PMID:20436479; (TS24, RNA in situ) PMID:20436479; 1 more
- Foxp2: (TS20, RNA in situ) PMID:21192082
- Fst: (TS24, RNA in situ) PMID:20436479; (TS20, RNA in situ) PMID:20436479; 1 more
- Fzd3: (TS24, RNA in situ) PMID:20436479; (TS20, RNA in situ) PMID:20436479; 1 more
- G2e3: (TS20, RNA in situ) PMID:20436479; (TS24, RNA in situ) PMID:20436479; 1 more
- Gad1: (TS22, RNA in situ) PMID:20436479; (TS24, RNA in situ) PMID:20436479; 1 more
- Gad2: (TS20, RNA in situ) PMID:20436479; (TS24, RNA in situ) PMID:20436479; 1 more
- Gdf10: (TS22, RNA in situ) PMID:20436479; (TS20, RNA in situ) PMID:20436479; 1 more
- Gfra1: (TS20, RNA in situ) PMID:20436479; (TS24, RNA in situ) PMID:20436479; 1 more
- Gli3 (GLI-Kruppel family member GLI3): (TS22, RNA in situ) PMID:20436479; (TS24, RNA in situ) PMID:20436479; 1 more
- Gnao1: (TS20, RNA in situ) PMID:20436479; (TS22, RNA in situ) PMID:20436479; 1 more
- Gpm6b: (TS24, RNA in situ) PMID:20436479; (TS22, RNA in situ) PMID:20436479; 1 more
- Gpr50: (TS22, RNA in situ) PMID:20436479; (TS24, RNA in situ) PMID:20436479; 1 more
- Gria1: (TS20, RNA in situ) PMID:21192082
- Grm1: (TS20, RNA in situ) PMID:21192082
- Gsc: (TS24, RNA in situ) PMID:20436479; (TS22, RNA in situ) PMID:20436479; 1 more
- Gsx2: (TS20, RNA in situ) PMID:20436479; (TS22, RNA in situ) PMID:20436479; 1 more
- H2ac25 (H2A clustered histone 25): (TS24, RNA in situ) PMID:20436479; (TS22, RNA in situ) PMID:20436479; 1 more
- Hes5: (TS20, RNA in situ) PMID:20436479; (TS22, RNA in situ) PMID:20436479; 1 more
- Hmgb2: (TS20, RNA in situ) PMID:20436479; (TS22, RNA in situ) PMID:20436479; 1 more
- Id2: (TS20, RNA in situ) PMID:7637581
- Id4: (TS22, RNA in situ) PMID:20436479; (TS20, RNA in situ) PMID:20436479; 1 more
- Igdcc3: (TS20, RNA in situ) PMID:20436479; (TS22, RNA in situ) PMID:20436479; 1 more
- Igf2: (TS24, RNA in situ) PMID:20436479; (TS20, RNA in situ) PMID:20436479; 1 more
- Igf2bp1 (insulin-like growth factor 2 mRNA binding protein 1): (TS24, RNA in situ) PMID:20436479; (TS22, RNA in situ) PMID:20436479; 1 more
- Igfbp2: (TS22, RNA in situ) PMID:20436479; (TS20, RNA in situ) PMID:20436479; 1 more
- Igfbp5: (TS20, RNA in situ) PMID:20436479; (TS22, RNA in situ) PMID:20436479; 1 more
- Igsf1: (TS22, RNA in situ) PMID:20436479; (TS20, RNA in situ) PMID:20436479; 1 more
- Il1rap: (TS20, RNA in situ) PMID:20436479; (TS22, RNA in situ) PMID:20436479; 1 more
- Insm1: (TS20, RNA in situ) PMID:20436479; (TS24, RNA in situ) PMID:20436479; 1 more
- Ints5: (TS22, RNA in situ) PMID:20436479; (TS24, RNA in situ) PMID:20436479
- Irs4: (TS20, RNA in situ) PMID:20436479
- Irx5: (TS22, RNA in situ) PMID:20436479; (TS20, RNA in situ) PMID:20436479; 1 more
- Isl1: (TS24, RNA in situ) PMID:20436479; (TS17, immunohistochemistry) PMID:11306624; 3 more
- Islr2: (TS22, RNA in situ) PMID:20436479; (TS20, RNA in situ) PMID:20436479; 1 more
- Kcna2: (TS22, RNA in situ) PMID:20436479; (TS20, RNA in situ) PMID:20436479; 1 more
- Lbhd2 (LBH domain containing 2): (TS20, RNA in situ) PMID:20436479; (TS24, RNA in situ) PMID:20436479; 1 more
- Lcor: (TS20, RNA in situ) PMID:20436479; (TS24, RNA in situ) PMID:20436479; 1 more
- Lef1: (TS20, RNA in situ) PMID:20436479; (TS24, RNA in situ) PMID:20436479; 1 more
- Lhx1: (TS20, RNA in situ) PMID:20436479; (TS17, immunohistochemistry) PMID:11306624; 3 more
- Lhx1os: (TS24, RNA in situ) PMID:20436479; (TS20, RNA in situ) PMID:20436479; 1 more
- Lhx2: (TS20, RNA in situ) PMID:20436479; (TS22, RNA in situ) PMID:20436479; 2 more
- Lhx5: (TS17, immunohistochemistry) PMID:11306624; (TS20, RNA in situ) PMID:20436479; 3 more
- Lhx6: (TS20, RNA in situ) PMID:20436479; (TS22, RNA in situ) PMID:20436479; 1 more
- Lhx8: (TS22, RNA in situ) PMID:20436479; (TS24, RNA in situ) PMID:20436479; 1 more
- Lhx9: (TS22, RNA in situ) PMID:20436479; (TS24, RNA in situ) PMID:20436479; 2 more
- Lmo3: (TS22, RNA in situ) PMID:20436479; (TS24, RNA in situ) PMID:20436479; 1 more
- Lsamp: (TS20, RNA in situ) PMID:20436479; (TS24, RNA in situ) PMID:20436479; 1 more
- Ltbp1: (TS20, RNA in situ) PMID:20436479; (TS24, RNA in situ) PMID:20436479; 1 more
- Ltbp3: (TS24, RNA in situ) PMID:20436479; (TS22, RNA in situ) PMID:20436479; 1 more
- Mageh1: (TS20, RNA in situ) PMID:20436479; (TS24, RNA in situ) PMID:20436479; 1 more
- Magel2: (TS20, RNA in situ) PMID:20436479; (TS22, RNA in situ) PMID:20436479; 1 more
- Map2: (TS21, immunohistochemistry) PMID:8207383
- Mfng: (TS20, RNA in situ) PMID:20436479; (TS22, RNA in situ) PMID:20436479; 1 more
- Mir124-2hg: (TS22, RNA in situ) PMID:20436479; (TS20, RNA in situ) PMID:20436479; 1 more
- Mir9-2hg: (TS20, RNA in situ) PMID:20436479; (TS24, RNA in situ) PMID:20436479; 1 more
- Msx1: (TS24, RNA in situ) PMID:20436479; (TS22, RNA in situ) PMID:20436479; 1 more
- Msx2: (TS22, RNA in situ) PMID:20436479; (TS20, RNA in situ) PMID:20436479; 1 more
- Nap1l1: (TS20, RNA in situ) PMID:20436479; (TS22, RNA in situ) PMID:20436479; 1 more
- Nap1l5 (nucleosome assembly protein 1-like 5): (TS20, RNA in situ) PMID:20436479; (TS24, RNA in situ) PMID:20436479; 1 more
- Ncan (neurocan): (TS22, RNA in situ) PMID:20436479; (TS24, RNA in situ) PMID:20436479; 1 more
- Ncoa1: (TS22, RNA in situ) PMID:20436479; (TS24, RNA in situ) PMID:20436479; 1 more
- Nectin3: (TS22, RNA in situ) PMID:20436479; (TS20, RNA in situ) PMID:20436479; 1 more
- Nefl: (TS20, RNA in situ) PMID:20436479; (TS24, RNA in situ) PMID:20436479; 1 more
- Neurog1: (TS24, RNA in situ) PMID:20436479; (TS20, RNA in situ) PMID:20436479; 1 more
- Nexmif: (TS22, RNA in situ) PMID:20436479; (TS20, RNA in situ) PMID:20436479; 1 more
- Nhlh2: (TS22, RNA in situ) PMID:20436479; (TS20, RNA in situ) PMID:20436479; 1 more
- Nkx2-1: (TS24, RNA in situ) PMID:20436479; (TS20, RNA in situ) PMID:20436479; 1 more
- Nkx2-2: (TS22, RNA in situ) PMID:20436479; (TS24, RNA in situ) PMID:20436479; 1 more
- Nkx6-1: (TS20, RNA in situ) PMID:20436479; (TS22, RNA in situ) PMID:20436479; 1 more
- Nkx6-2: (TS24, RNA in situ) PMID:20436479; (TS22, RNA in situ) PMID:20436479; 1 more
- Nol3: (TS24, RNA in situ) PMID:20436479; (TS20, RNA in situ) PMID:20436479; 1 more
- Nos1: (TS22, RNA in situ) PMID:20436479; (TS24, RNA in situ) PMID:20436479; 1 more
- Nova1: (TS20, RNA in situ) PMID:20436479; (TS22, RNA in situ) PMID:20436479; 1 more
- Nr1d1: (TS22, RNA in situ) PMID:20436479; (TS24, RNA in situ) PMID:20436479; 1 more
- Nrg1: (TS24, RNA in situ) PMID:20436479; (TS22, RNA in situ) PMID:20436479; 1 more
- Nrip2: (TS24, RNA in situ) PMID:20436479; (TS20, RNA in situ) PMID:20436479; 1 more
- Ntng2: (TS24, RNA in situ) PMID:20436479; (TS20, RNA in situ) PMID:20436479; 1 more
- Ntrk1: (TS24, RNA in situ) PMID:20436479; (TS20, RNA in situ) PMID:20436479; 1 more
- Ntrk3: (TS20, RNA in situ) PMID:20436479; (TS24, RNA in situ) PMID:20436479; 1 more
- Onecut1: (TS17, RNA in situ) PMID:9441665
- Oprl1: (TS22, RNA in situ) PMID:20436479; (TS24, RNA in situ) PMID:20436479; 1 more
- Otp: (TS24, RNA in situ) PMID:20436479; (TS22, RNA in situ) PMID:20436479
- Otx2: (TS24, RNA in situ) PMID:20436479; (TS20, RNA in situ) PMID:20436479; 1 more
- Pak3: (TS24, RNA in situ) PMID:20436479; (TS22, RNA in situ) PMID:20436479; 1 more
- Parm1: (TS24, RNA in situ) PMID:20436479; (TS20, RNA in situ) PMID:20436479; 1 more
- Pax6: (TS17, immunohistochemistry) PMID:11306624; (TS17, RNA in situ) PMID:11306624
- Pbx1: (TS20, RNA in situ) PMID:20436479; (TS22, RNA in situ) PMID:20436479; 1 more
- Per1: (TS20, RNA in situ) PMID:20436479; (TS22, RNA in situ) PMID:20436479; 1 more
- Pitx2: (TS20, RNA in situ) PMID:20436479; (TS22, RNA in situ) PMID:20436479; 1 more
- Plagl1: (TS24, RNA in situ) PMID:20436479; (TS20, RNA in situ) PMID:20436479; 1 more
- Plp1: (TS25, RNA in situ) PMID:7869079
- Plxna3 (plexin A3): (TS22, RNA in situ) PMID:20436479; (TS24, RNA in situ) PMID:20436479; 1 more
- Pomc: (TS24, RNA in situ) PMID:20436479; (TS20, RNA in situ) PMID:20436479; 1 more
- Pou2f2: (TS24, RNA in situ) PMID:20436479; (TS22, RNA in situ) PMID:20436479; 1 more
- Prox1: (TS22, RNA in situ) PMID:20436479; (TS24, RNA in situ) PMID:20436479; 1 more
- Ptprm: (TS20, knock-in reporter) PMID:12895029
- Ptpru: (TS20, RNA in situ) PMID:20436479; (TS24, RNA in situ) PMID:20436479; 1 more
- Rasgrf1: (TS24, RNA in situ) PMID:20436479; (TS20, RNA in situ) PMID:20436479; 1 more
- Rax: (TS24, RNA in situ) PMID:20436479; (TS20, RNA in situ) PMID:20436479; 1 more
- Rbpms2: (TS22, RNA in situ) PMID:20436479; (TS20, RNA in situ) PMID:20436479; 1 more
- Rdh11: (TS24, RNA in situ) PMID:20436479; (TS20, RNA in situ) PMID:20436479; 1 more
- Rgmb: (TS22, RNA in situ) PMID:15053976
- Rmst (rhabdomyosarcoma 2 associated transcript (non-coding RNA)): (TS22, RNA in situ) PMID:20436479; (TS24, RNA in situ) PMID:20436479; 1 more
- Rnf152: (TS22, RNA in situ) PMID:20436479; (TS24, RNA in situ) PMID:20436479; 1 more
- Robo1: (TS17, RNA in situ) PMID:17826360; (TS22, RNA in situ) PMID:20436479; 2 more
- Robo3: (TS20, RNA in situ) PMID:20436479; (TS22, RNA in situ) PMID:20436479; 1 more
- Rora: (TS24, RNA in situ) PMID:20436479; (TS20, RNA in situ) PMID:20436479; 1 more
- Rorb: (TS20, RNA in situ) PMID:20436479; (TS22, RNA in situ) PMID:20436479; 1 more
- Rufy3: (TS20, RNA in situ) PMID:20436479; (TS24, RNA in situ) PMID:20436479; 1 more
- Sema4f: (TS20, RNA in situ) PMID:20436479; (TS24, RNA in situ) PMID:20436479; 1 more
- Sema5a: (TS22, RNA in situ) PMID:20436479; (TS24, RNA in situ) PMID:20436479
- Sema6a: (TS20, RNA in situ) PMID:20436479; (TS24, RNA in situ) PMID:20436479; 1 more
- Sema6d: (TS22, RNA in situ) PMID:20436479; (TS20, RNA in situ) PMID:20436479; 1 more
- Sez6: (TS24, RNA in situ) PMID:20436479; (TS20, RNA in situ) PMID:20436479; 1 more
- Sfrp2: (TS20, RNA in situ) PMID:20436479; (TS24, RNA in situ) PMID:20436479; 1 more
- Shcbp1: (TS24, RNA in situ) PMID:20436479; (TS22, RNA in situ) PMID:20436479; 1 more
- Shox2: (TS20, RNA in situ) PMID:21192082
- Sim1: (TS20, RNA in situ) PMID:8812055; (TS20, RNA in situ) PMID:20436479; 3 more
- Sim2: (TS20, RNA in situ) PMID:8812055; (TS17, RNA in situ) PMID:8812055
- Sipa1l1: (TS20, RNA in situ) PMID:20436479; (TS24, RNA in situ) PMID:20436479; 1 more
- Slc17a6: (TS20, RNA in situ) PMID:20436479; (TS22, RNA in situ) PMID:20436479
- Slit2: (TS20, RNA in situ) PMID:20436479; (TS22, RNA in situ) PMID:20436479; 1 more
- Snhg11: (TS20, RNA in situ) PMID:20436479; (TS22, RNA in situ) PMID:20436479; 1 more
- Sox11: (TS22, RNA in situ) PMID:20436479; (TS24, RNA in situ) PMID:20436479; 1 more
- Sox14: (TS20, RNA in situ) PMID:20436479; (TS24, RNA in situ) PMID:20436479; 1 more
- Sox4: (TS24, RNA in situ) PMID:20436479; (TS22, RNA in situ) PMID:20436479
- Spata13: (TS22, RNA in situ) PMID:20436479; (TS24, RNA in situ) PMID:20436479
- Spc25: (TS24, RNA in situ) PMID:20436479; (TS20, RNA in situ) PMID:20436479; 1 more
- Spry2: (TS22, RNA in situ) PMID:20436479; (TS24, RNA in situ) PMID:20436479
- Srf: (TS24, RNA in situ) PMID:20436479; (TS22, RNA in situ) PMID:20436479; 1 more
- Ssbp2: (TS24, RNA in situ) PMID:20436479; (TS22, RNA in situ) PMID:20436479; 1 more
- Tbx19: (TS20, RNA in situ) PMID:20436479; (TS22, RNA in situ) PMID:20436479; 1 more
- Tbx2: (TS22, RNA in situ) PMID:20436479; (TS24, RNA in situ) PMID:20436479
- Tcf19: (TS22, RNA in situ) PMID:20436479; (TS20, RNA in situ) PMID:20436479; 1 more
- Tenm2: (TS22, RNA in situ) PMID:20436479; (TS20, RNA in situ) PMID:20436479; 1 more
- Tgfbr1: (TS24, RNA in situ) PMID:20436479; (TS20, RNA in situ) PMID:20436479; 1 more
- Thbs1: (TS20, RNA in situ) PMID:20436479; (TS24, RNA in situ) PMID:20436479; 1 more
- Thrsp: (TS22, RNA in situ) PMID:20436479; (TS20, RNA in situ) PMID:20436479
- Thsd4 (thrombospondin, type I, domain containing 4): (TS22, RNA in situ) PMID:20436479; (TS24, RNA in situ) PMID:20436479; 1 more
- Tmcc3: (TS20, RNA in situ) PMID:20436479; (TS24, RNA in situ) PMID:20436479; 1 more
- Tmem151a: (TS24, RNA in situ) PMID:20436479; (TS20, RNA in situ) PMID:20436479; 1 more
- Trip6: (TS20, RNA in situ) PMID:20436479; (TS24, RNA in situ) PMID:20436479; 1 more
- Trp53inp1: (TS22, RNA in situ) PMID:20436479; (TS20, RNA in situ) PMID:20436479; 1 more
- Tsc22d1: (TS22, RNA in situ) PMID:20436479; (TS20, RNA in situ) PMID:20436479; 1 more
- Tsr3: (TS22, RNA in situ) PMID:20436479; (TS24, RNA in situ) PMID:20436479; 1 more
- Vax1: (TS20, RNA in situ) PMID:20436479; (TS22, RNA in situ) PMID:20436479; 1 more
- Vim: (TS22, RNA in situ) PMID:20436479; (TS20, RNA in situ) PMID:20436479; 1 more
- Wif1: (TS20, RNA in situ) PMID:20436479; (TS22, RNA in situ) PMID:20436479; 1 more
- Wnt3a (WNT family member 3A): (TS24, RNA in situ) PMID:20436479; (TS22, RNA in situ) PMID:20436479; 1 more
- Wnt7a: (TS24, RNA in situ) PMID:20436479; (TS20, RNA in situ) PMID:20436479; 1 more
- Wnt7b: (TS20, RNA in situ) PMID:20436479; (TS22, RNA in situ) PMID:20436479; 1 more
- Wnt9a: (TS24, RNA in situ) PMID:20436479; (TS20, RNA in situ) PMID:20436479; 1 more
- Ypel2: (TS24, RNA in situ) PMID:20436479; (TS20, RNA in situ) PMID:20436479; 1 more
- Ypel4: (TS24, RNA in situ) PMID:20436479; (TS20, RNA in situ) PMID:20436479; 1 more
- Zfp445: (TS20, RNA in situ) PMID:20436479; (TS24, RNA in situ) PMID:20436479; 1 more
- Zfp462: (TS20, RNA in situ) PMID:20436479; (TS24, RNA in situ) PMID:20436479; 1 more
- Zfta: (TS22, RNA in situ) PMID:20436479; (TS24, RNA in situ) PMID:20436479; 1 more
- Zic2: (TS22, RNA in situ) PMID:20436479; (TS20, RNA in situ) PMID:20436479; 1 more
- Zic3: (TS24, RNA in situ) PMID:20436479; (TS22, RNA in situ) PMID:20436479; 1 more
- Zswim6: (TS22, RNA in situ) PMID:20436479; (TS20, RNA in situ) PMID:20436479

Structure: diencephalon mantle layer
Identifier: EMAPA:32718
Parent terms: part of diencephalon
Child terms with annotated genes: diencephalon lateral wall mantle layer (722)
